mRNA cleavage stimulating factor complex
Homo sapiens, Enrichr library Jensen COMPARTMENTS

Set type: proteins located in a subcellular compartment
Resource: http://compartments.jensenlab.org/

Genes (57):
- CPSF7 (cleavage and polyadenylation specific factor 7)
- CSTF2T (cleavage stimulation factor subunit 2 tau variant)
- CPSF1 (cleavage and polyadenylation specific factor 1)
- CPSF6 (cleavage and polyadenylation specific factor 6)
- MBNL1 (muscleblind like splicing regulator 1)
- CDK8 (cyclin dependent kinase 8)
- ERAP1 (endoplasmic reticulum aminopeptidase 1)
- GTF2B (general transcription factor IIB)
- WDR33 (WD repeat domain 33)
- CPSF3 (cleavage and polyadenylation specific factor 3)
- ADSL (adenylosuccinate lyase)
- PTBP1 (polypyrimidine tract binding protein 1)
- NCBP2 (nuclear cap binding protein subunit 2)
- NCBP1 (nuclear cap binding protein subunit 1)
- TCEA1 (transcription elongation factor A1)
- TCEA3 (transcription elongation factor A3)
- NUDT21 (nudix hydrolase 21)
- DSE (dermatan sulfate epimerase)
- CALCA (calcitonin related polypeptide alpha)
- CPSF2 (cleavage and polyadenylation specific factor 2)
- ADD2 (adducin 2)
- JAG2 (jagged canonical Notch ligand 2)
- CCT3 (chaperonin containing TCP1 subunit 3)
- HNRNPM (heterogeneous nuclear ribonucleoprotein M)
- FGA (fibrinogen alpha chain)
- CSTF2 (cleavage stimulation factor subunit 2)
- LMOD1 (leiomodin 1)
- LSM11 (LSM11, U7 small nuclear RNA associated)
- TCEA2 (transcription elongation factor A2)
- CFI (complement factor I)
- HNRNPH1 (heterogeneous nuclear ribonucleoprotein H1)
- RNASE2 (ribonuclease A family member 2)
- INTS6 (integrator complex subunit 6)
- CPEB1 (cytoplasmic polyadenylation element binding protein 1)
- CDC73 (cell division cycle 73)
- CPSF4 (cleavage and polyadenylation specific factor 4)
- BRAP (BRCA1 associated protein)
- PARN (poly(A)-specific ribonuclease)
- CD40LG (CD40 ligand)
- FGG (fibrinogen gamma chain)
- FGB (fibrinogen beta chain)
- CNBP (CCHC-type zinc finger nucleic acid binding protein)
- CSTF1 (cleavage stimulation factor subunit 1)
- SLBP (stem-loop histone mRNA binding protein)
- MYH14 (myosin heavy chain 14)
- BARD1 (BRCA1 associated RING domain 1)
- SYMPK (symplekin scaffold protein)
- CSTF3 (cleavage stimulation factor subunit 3)
- HNRNPH2 (heterogeneous nuclear ribonucleoprotein H2)
- DDX1 (DEAD-box helicase 1)
- SRRT (serrate, RNA effector molecule)
- SRSF2 (serine and arginine rich splicing factor 2)
- PABPN1 (poly(A) binding protein nuclear 1)
- CD226 (CD226 molecule)
- SRSF3 (serine and arginine rich splicing factor 3)
- USP6 (ubiquitin specific peptidase 6)
- BRCA1 (BRCA1 DNA repair associated)
